microRNA set: Chorea
Species: Homo sapiens
Database: miEAA, MNDR precursor

microRNAs (111):
- hsa-let-7c
- hsa-let-7d
- hsa-let-7e
- hsa-let-7g
- hsa-mir-100
- hsa-mir-106a
- hsa-mir-106b
- hsa-mir-10b
- hsa-mir-1185-1
- hsa-mir-1224
- hsa-mir-1247
- hsa-mir-1250
- hsa-mir-126
- hsa-mir-127
- hsa-mir-129-1
- hsa-mir-1298
- hsa-mir-1301
- hsa-mir-1307
- hsa-mir-132
- hsa-mir-135b
- hsa-mir-137
- hsa-mir-138-2
- hsa-mir-139
- hsa-mir-140
- hsa-mir-141
- hsa-mir-142
- hsa-mir-143
- hsa-mir-144
- hsa-mir-145
- hsa-mir-146a
- hsa-mir-146b
- hsa-mir-148a
- hsa-mir-148b
- hsa-mir-150
- hsa-mir-15a
- hsa-mir-15b
- hsa-mir-16-2
- hsa-mir-17
- hsa-mir-181d
- hsa-mir-192
- hsa-mir-193b
- hsa-mir-196b
- hsa-mir-197
- hsa-mir-199b
- hsa-mir-200c
- hsa-mir-204
- hsa-mir-208b
- hsa-mir-20a
- hsa-mir-2114
- hsa-mir-212
- hsa-mir-214
- hsa-mir-218-1
- hsa-mir-219b
- hsa-mir-22
- hsa-mir-221
- hsa-mir-222
- hsa-mir-223
- hsa-mir-224
- hsa-mir-23a
- hsa-mir-23b
- hsa-mir-27b
- hsa-mir-28
- hsa-mir-29a
- hsa-mir-29c
- hsa-mir-302a
- hsa-mir-3065
- hsa-mir-30a
- hsa-mir-30b
- hsa-mir-30e
- hsa-mir-3200
- hsa-mir-328
- hsa-mir-330
- hsa-mir-338
- hsa-mir-33a
- hsa-mir-33b
- hsa-mir-342
- hsa-mir-34b
- hsa-mir-34c
- hsa-mir-363
- hsa-mir-369
- hsa-mir-374a
- hsa-mir-382
- hsa-mir-383
- hsa-mir-409
- hsa-mir-423
- hsa-mir-431
- hsa-mir-432
- hsa-mir-433
- hsa-mir-452
- hsa-mir-4787
- hsa-mir-483
- hsa-mir-485
- hsa-mir-490
- hsa-mir-495
- hsa-mir-549a
- hsa-mir-574
- hsa-mir-598
- hsa-mir-615
- hsa-mir-670
- hsa-mir-6734
- hsa-mir-7-2
- hsa-mir-708
- hsa-mir-877
- hsa-mir-885
- hsa-mir-887
- hsa-mir-888
- hsa-mir-891a
- hsa-mir-92b
- hsa-mir-93
- hsa-mir-95
- hsa-mir-99b
